Organism: Homo sapiens
Source: miEAA, GO Annotations indirect mature

microRNAs (2):
- hsa-miR-338-3p
- hsa-miR-615-3p

microRNA set: negative regulation of protein localization to microtubule (GO:1902817)
